regulation of metanephric nephron tubule epithelial cell differentiation
Mus musculus, Gene Ontology annotations

Any process that modulates the frequency, rate or extent of metanephric nephron tubule epithelial cell differentiation.

Identifier: GO:0072307
Parent terms: is a regulation of nephron tubule epithelial cell differentiation
Regulates: regulates metanephric nephron tubule epithelial cell differentiation
Child terms with annotated genes: negative regulation of metanephric nephron tubule epithelial cell differentiation (1)
Aspect: biological process
Evidence codes: IEA electronic annotation; IGI genetic interaction; IMP mutant phenotype; ISO sequence orthology

Genes annotated directly (5):
- Fat4 (FAT atypical cadherin 4): acts upstream of or within, IMP (occurs in nephrogenic interstitium; regulates metanephric nephron tubule epithelial cell differentiation) PMID:23974041
- Lif (leukemia inhibitory factor): involved in, IEA; ISO
- Pax2 (paired box 2): involved in, IMP PMID:17314325
- Wwtr1 (WW domain containing transcription regulator 1): acts upstream of or within, IGI with Yap1 PMID:23974041 | involved in, IEA
- Yap1 (yes-associated protein 1): acts upstream of or within, IGI with Wwtr1 PMID:23974041 | involved in, IEA

Further genes annotated to more specific terms (1):
Stat1
